Spastic diplegia infantile type
Homo sapiens, Enrichr library Rare Diseases AutoRIF Gene Lists

Set type: genes associated with a disease
Resource: https://amp.pharm.mssm.edu/geneshot/

Genes (21):
ADCY5, GCG, STS, PTS, AGA, RAB18, BAD, ABR, NPC1, PHB1, ARX, NF1, ERAS, REN, MAL, POMC, ITPR1, SMS, TBC1D20, RAB3GAP1, RAB3GAP2
